Organism: Homo sapiens
Source: ChEA3 tissue library, osteoblast
Content: genes co-expressed with the factor in samples of this tissue

Co-expressed genes (300):
EPPIN, SLC3A1, HYKK, SLC34A2, SACK1A, ZNF506, CCDC90B, ABHD1, MTO1, TPH2, FUT2, MYLK3, ZNF850, TCF23, DNAL1, KIN, CYP4F11, PHF14, GPR82, METTL8, PTPN2, PCDHB1, DSG3, IKZF3, CTC-281F24.3,
PTPN11, MARVELD3, PPP5D1P, MAP3K13, MEIOC, AP4S1, CCDC148, USHBP1, ZNF383, ZNF101, ZNF891, TVP23A, ALG14, CASP16P, SCIMP, SLC28A2, CCNB3P1, HINT3, MAS1, SLFN12L, TVP23C, FAM204A, CCDC122, MYO1F, ITGAX,
SPIB, SLC25A53, CABP4, TMEM45B, ZNF382, ZNF19, GRAMD4P3, IGIP, LRG1, HNRNPA1P54, OLA1P3, CFAP221, DLEU1, SLC14A2, ABHD12B, DRC8, SLC16A10, XKR9, UPB1, MTPAP, PTPN7, USP8, RP11-58E21.1, NPFFR1, IHO1,
SYNJ2BP, ZC3H8, SIGLEC10, AC007040.11, RBM47, ZNF354B, PNLIPRP1, DMAC2L, C12orf60, ZNF774, EPB41L4A, ALDH1L1, SLC11A1, ACSM2B, NUBPL, KLRD1, RP11-358L22.2, AC016712.1, NIBAN3, RP11-169L17.3, CA14, CYB5R4, TNFRSF9, HLA-V, NECTIN4-AS1,
MKRN9P, MCF2L2, SPATA21, NOPCHAP1, TOGARAM2, KCNJ6, SEC14L3, ESF1, MYO15A, LRRC69, PSMG4, GABRG3, TMPRSS4, GDPGP1, TMEM78, GSTO2, CDH12, OR1X1P, ANKLE1, FCRL3, IYD, CTB-159G17.3, IZUMO1, HMGB1P39, OPHN1,
ZNF26, PKP4, NME7, CIMIP5, CSF2RA, NCMAP, RHBG, RASSF3, XKR4, ZNF835, MRPL42, POU2AF1, CDKL1, OR4C3, MS4A10, LRMDA, KLB, AMN1, RP11-111M22.2, MTURN, IGHVII-30-43, MEFV, LDHBP1, ZNF585A, HYAL4,
CYP4F8, INO80C, SLC25A16, NUGGC, BTBD17, TCEANC2, MORN3, PCNPP2, ZNF674, TMBIM7P, AK9, HMGN5, IFT54, ADGRG2, PRXL2C, ZNF326, NET1, PRB1, RP11-617J18.1, TYW5, PPIAL4G, FSD2, ACSL6, RP11-356I18.1, CDKL3,
VIL1, AC093826.1, TRAPPC2, MOGAT3, DNAAF1, RP11-467J12.4, LCN15, WDR43, LCN8, AC073657.1, CHRNA7, SIGLEC8, LIN28A, GTPBP8, NDUFAF6, SLC9A4, KIR3DX1, SGK3, RP11-2I17.1, BBIP1, CCDC30, AP002962.1, SAG, SUGT1, RP11-362F19.2,
CSKMT, IGSF6, MTHFD2L, TATDN1, CTB-134H23.3, FAM153A, CCNC, ATP1B4, CEP70, PTCRA, HCAR1, KBTBD12, LDHAL6CP, ARL17B, ZKSCAN3, BRWD3, DYNC1LI2, PACRGL, C9orf85, VWA5B1, TTLL11, AC092933.4, C1orf115, MACC1, IGHG1,
PARP11, GDF11, AGBL1, LAIR1, NSG1, H2BC26, RP11-66N5.2, LLPH, AC007347.1, SSTR2, LST1, CYP1A2, CACNG8, UTP11, REL, RP11-437B10.1, IGFL4, RP11-231P20.2, FBXO48, SLC5A5, RNFT2, LCK, CWC27, YAF2, YES1,
MOCS2, OLA1P2, RNF20, CFAP107, MYT1L, RP11-382A20.3, ORC4, PSMC3IP, SPAG16, PRAMEF7, NSRP1, REDIC1, TCEAL2, RPAP2, SREK1IP1, SAMD4A, RGS9, CCDC38, WDPCP, RP11-814E24.1, RP11-395C17.1, SMIM10L1, TSLIG1, C22orf46P, MYO3B,
RRP8, MCMDC2, FUT1, BPIFA2, CHCHD7, C1orf210, AL049794.1, KIAA2012, CCR4, DNAJC21, SOCS4, ASB3, IGHVII-20-3, ZNF766, WDR74, RPL21P122, POC1B, CTRC, FAM228B, EIF4E1B, RAB13, METAP2, RP11-153M7.3, EFCAB11, RPS6KA5

Transcription factor: ZNF283 (zinc finger protein 283)
